microRNA set: IL-6
Species: Homo sapiens
Database: miEAA, NPInter mature

microRNAs (1):
- hsa-miR-30b-3p
